Relations of Homo sapiens CSN2 in curated interaction databases, through Pathway Commons

CSN2 interacts with ACE2 (IntAct) [PMID 11815627]; ARHGAP36 (IntAct/BioGRID) [PMID 32203420]; ARRB1 (IntAct/BioGRID) [PMID 17620599]; ARRB2 (IntAct/BioGRID) [PMID 17620599]; AURKA (BioGRID) [PMID 11551964]; CDC42 (IntAct/BioGRID) [PMID 20936779]; CDK1 (BioGRID) [PMID 7790358]; CELA1 (HPRD) [PMID 9187653]; COPS7A (BioGRID) [PMID 17403899]; CORO2A (IntAct/BioGRID) [PMID 28514442, 33961781]; CRYBB3 (BioGRID) [PMID 33961781]; CSN3 (HPRD) [PMID 12146463]; CSNK2A1 (BioGRID) [PMID 7790358, 12901717]; CSNK2B (BioGRID) [PMID 12901717]; CUL1 (BioGRID) [PMID 21903097]; CUL4B (BioGRID) [PMID 21145461]; CYLD (BioGRID) [PMID 31067453]; EP300 (BioGRID) [PMID 33742100]; FAM20C (IntAct) [PMID 22582013]; FHL2 (IntAct/BioGRID) [PMID 25416956, 31515488, 32296183]; GRB2 (IntAct/BioGRID) [PMID 20936779]; H3C1 (BioGRID) [PMID 36089195]; H3C10 (BioGRID) [PMID 36089195]; H3C11 (BioGRID) [PMID 36089195]; H3C12 (BioGRID) [PMID 36089195].
CSN2 interacts with H3C2 (BioGRID) [PMID 36089195]; H3C3 (BioGRID) [PMID 36089195]; H3C4 (BioGRID) [PMID 36089195]; H3C6 (BioGRID) [PMID 36089195]; H3C7 (BioGRID) [PMID 36089195]; H3C8 (BioGRID) [PMID 36089195]; HTRA2 (BioGRID/HPRD) [PMID 10971580, 11583623, 15201285]; NEK1 (BioGRID/HPRD) [PMID 1382974, 23345434]; NEK2 (BioGRID) [PMID 15147269]; NEK3 (BIND) [PMID 15618286]; NEK9 (BioGRID) [PMID 11864968]; NFYC (IntAct/BioGRID) [PMID 20936779]; NHLRC2 (BioGRID) [PMID 31594818]; ONECUT1 (BIND) [PMID 14988562]; PIPOX (BioGRID) [PMID 33961781]; PLK1 (BioGRID) [PMID 7790358, 18566290, 21454580]; PPP3CC (IntAct/BioGRID) [PMID 28514442, 33961781]; PPP3R1 (BioGRID) [PMID 33961781]; RAC1 (IntAct/BioGRID) [PMID 20936779]; TOLLIP (IntAct/BioGRID) [PMID 20936779]; UBQLN2 (IntAct/BioGRID) [PMID 32296183]; USE1 (BioGRID) [PMID 33961781]; ZFP36L2 (BioGRID) [PMID 29449217].